Organism: Homo sapiens
Source: Harmonizome dataset GeneSigDB Published Gene Signatures
Set type: PubMedID
Association: gene-PubMedID associations by PubMedID of publication reporting gene signature
Measurement: association by data aggregation

Genes (26):
- UPF3A (UPF3A regulator of nonsense mediated mRNA decay)
- HSPD1 (heat shock protein family D (Hsp60) member 1)
- PPARA (peroxisome proliferator activated receptor alpha)
- DUSP3 (dual specificity phosphatase 3)
- MACF1 (microtubule actin crosslinking factor 1)
- ARHGAP21 (Rho GTPase activating protein 21)
- ZFP30 (ZFP30 zinc finger protein)
- ERGIC1 (endoplasmic reticulum-golgi intermediate compartment 1)
- BMP7 (bone morphogenetic protein 7)
- TCAF1 (TRPM8 channel associated factor 1)
- FMNL2 (formin like 2)
- DDX21 (DExD-box helicase 21)
- EIF2S3 (eukaryotic translation initiation factor 2 subunit gamma)
- MEF2C (myocyte enhancer factor 2C)
- REEP5 (receptor accessory protein 5)
- LRRC8C (leucine rich repeat containing 8 VRAC subunit C)
- MRPL48 (mitochondrial ribosomal protein L48)
- NEIL1 (nei like DNA glycosylase 1)
- BCL2L11 (BCL2 like 11)
- NUP210 (nucleoporin 210)
- CD58 (CD58 molecule)
- AHCY (adenosylhomocysteinase)
- BTBD2 (BTB domain containing 2)
- MRPS21 (mitochondrial ribosomal protein S21)
- CASP5 (caspase 5)
- SERPINH1 (serpin family H member 1)

Set: 15843827-TableS11
Study: PMID:15843827
Link: http://genesigdb.org/genesigdb/signaturedetail.jsp?signatureId=15843827-TableS11
